positive regulation of action potential (GO:0045760)
Mus musculus, miEAA, GO Annotations indirect mature

microRNAs (27):
mmu-miR-1187 mmu-miR-125b-5p mmu-miR-149-5p mmu-miR-15a-5p mmu-miR-17-3p mmu-miR-181a-5p mmu-miR-19a-3p mmu-miR-223-3p mmu-miR-24-3p mmu-miR-296-3p mmu-miR-297a-5p mmu-miR-298-5p mmu-miR-3062-5p mmu-miR-335-3p mmu-miR-340-5p mmu-miR-351-5p mmu-miR-362-5p mmu-miR-425-5p mmu-miR-466a-5p mmu-miR-466d-5p mmu-miR-466e-5p mmu-miR-466i-5p mmu-miR-466k mmu-miR-466l-5p mmu-miR-466p-5p
mmu-miR-758-3p mmu-miR-9-5p
